MORPHINE
Homo sapiens, Probes & Drugs

Targets (4):
- OPRD1 (opioid receptor delta 1): biochemical pActivity 7.47
- OPRK1 (opioid receptor kappa 1): biochemical pActivity 6.87
- OPRM1 (opioid receptor mu 1): biochemical pActivity 9.09
- OPRL1 (opioid related nociceptin receptor 1): biochemical pActivity 6.0
